Set: VEGF-A complex
Species: Homo sapiens
Database: Enrichr library Jensen COMPARTMENTS
Set type: proteins located in a subcellular compartment
Resource: http://compartments.jensenlab.org/

Genes (639):
ACAN, ACE, ACP5, ACTB, ADAM17, ADAM8, ADAM9, ADAMTS1, ADAMTS9, ADIPOQ, ADM, AGGF1, AGT, AGTR1, AKT1, AKT3, ALB, ALCAM, ALMS1, ALOX15, ALPL, AMHR2, AMOT, ANG, ANGPT1,
ANGPT2, ANGPT4, ANGPTL1, ANGPTL4, ANKRD37, ANXA9, APLN, APOE, APOLD1, AREG, ARG1, ARMS2, ARNT, ARTN, ASB11, ASB5, ATF3, ATF4, ATR, ATXN2, AXL, AZU1, B3GNT4, B4DTY9, BCAS3,
BCL11A, BCL6B, BDNF, BGLAP, BIRC5, BMP10, BMP2, BMP4, BMP5, BMP6, BMP7, BNIP3, BSG, CA9, CAMK1D, CAPNS2, CASP3, CAV1, CCL11, CCL2, CCL24, CCL25, CCL3, CCL4, CCL4L1,
CCL5, CCL7, CCN1, CCN2, CCN4, CCND1, CCR2, CCR3, CCR5, CD163, CD274, CD34, CD44, CD68, CD8A, CDC123, CDH1, CDH5, CDK6, CDKAL1, CDKN2A, CERS2, CFB, CFH, CHI3L1,
CHI3L2, CITED2, CLDN5, CNMD, COBLL1, COL10A1, COL15A1, COL18A1, COL1A1, COL2A1, COL3A1, COL4A2, CPEB4, CREB1, CRELD1, CRIM1, CRP, CSF1, CSF1R, CSF2, CSF3, CTLA4, CTNNB1, CX3CL1, CXCL1,
CXCL10, CXCL11, CXCL12, CXCL16, CXCL17, CXCL2, CXCL3, CXCL5, CXCL6, CXCL8, CXCR2, CXCR4, CYP11A1, CYP11B2, CYP4Z1, CYTOR, DAB2, DACH1, DCN, DDIT4, DDX53, DEFB129, DEGS1, DENND1B, DHH,
DHX32, DLL4, DNER, DNM3, DNTT, DOK6, DPYD, E2F7, E2F8, ECE1, EDN1, EDN2, EDNRA, EDNRB, EFNA3, EFNA4-EFNA3, EFNB2, EGF, EGFL7, EGFR, EGLN1, EGLN2, EGLN3, EGR1, EIF4EBP1,
ELAVL1, ELN, ENG, EPAS1, EPHB4, EPO, ERBB2, EREG, ESAM, ESM1, ESR1, EXOC3L2, F3, FABP4, FALEC, FAM13A, FAM180A, FBLN5, FBXO15, FGF1, FGF10, FGF13, FGF17, FGF18, FGF2,
FGF4, FGF5, FGF7, FGF9, FGFR1, FGFR2, FGFR3, FIBIN, FILIP1L, FLT1, FLT3, FLT4, FN1, FOS, FOXC1, FOXC2, FOXCUT, FOXN1, FOXO1, FPR3, FRK, FRYL, FTO, FXYD5, FZD4,
GACAT1, GACAT3, GAPDH, GDF10, GDF15, GDF2, GDNF, GIPC1, GLIS3, GLRA2, GRB14, GREM1, GSE1, GTPBP2, HAND2, HBA1, HBEGF, HCG4, HEY2, HGF, HHEX, HHIP, HIF1A, HIF3A, HILPDA,
HMCN1, HMOX1, HOXB7, HOXC13, HRAS, HSA-MIR-106A-5P, HSA-MIR-106B-5P, HSA-MIR-1226-3P, HSA-MIR-125A-5P, HSA-MIR-126-3P, HSA-MIR-126-5P, HSA-MIR-130A-5P, HSA-MIR-132-3P, HSA-MIR-140-3P, HSA-MIR-140-5P, HSA-MIR-141-3P, HSA-MIR-142-5P, HSA-MIR-145-3P, HSA-MIR-145-5P, HSA-MIR-149-5P, HSA-MIR-150-3P, HSA-MIR-150-5P, HSA-MIR-15A-5P, HSA-MIR-15B-5P, HSA-MIR-16-5P,
HSA-MIR-17-5P, HSA-MIR-185-3P, HSA-MIR-185-5P, HSA-MIR-18A-5P, HSA-MIR-18B-5P, HSA-MIR-195-5P, HSA-MIR-199A-5P, HSA-MIR-19B-1-5P, HSA-MIR-200A-5P, HSA-MIR-200B-3P, HSA-MIR-200C-3P, HSA-MIR-205-5P, HSA-MIR-20A-5P, HSA-MIR-20B-5P, HSA-MIR-21-5P, HSA-MIR-210-3P, HSA-MIR-214-5P, HSA-MIR-216B-5P, HSA-MIR-27B-3P, HSA-MIR-296-5P, HSA-MIR-29A-3P, HSA-MIR-29B-3P, HSA-MIR-29C-3P, HSA-MIR-320B, HSA-MIR-323A-3P,
HSA-MIR-361-5P, HSA-MIR-363-3P, HSA-MIR-374B-5P, HSA-MIR-376B-5P, HSA-MIR-410-3P, HSA-MIR-424-5P, HSA-MIR-449B-3P, HSA-MIR-4795-5P, HSA-MIR-485-5P, HSA-MIR-497-5P, HSA-MIR-503-5P, HSA-MIR-516A-5P, HSA-MIR-520A-3P, HSA-MIR-556-3P, HSA-MIR-656-3P, HSA-MIR-874-3P, HSA-MIR-92A-3P, HSA-MIR-93-5P, HSD17B7, HSD3B1, HSD3B7, HSPA1B, HSPA1L, HSPB3, HSPG2,
ICAM1, ICAM2, IFNA4, IFNG, IGF1, IGF1R, IGF2, IGFBP3, IGFBP7, IHH, IL10, IL11, IL11RA, IL13, IL15, IL17A, IL19, IL1B, IL1R2, IL1RN, IL2, IL4, IL5, IL6, IL7,
INHBA, INS, IRF2BP2, ITGAM, ITGB1, ITGB3, JAG1, JAZF1, JUN, KCNV2, KCTD15, KDM7A, KDR, KIF26A, KIT, KITLG, KLF2, KLK12, KRAS, KREMEN1, KRT14, LCN2, LDHA, LEP, LGR5,
LHCGR, LIF, LINC01150, LINC01512, LINC03040, LOX, LRRC2, LSS, LY86, LYPLAL1, LYVE1, MAP2K7, MAPK1, MAPK11, MAPK3, MAPK8, MCAM, MDK, MEF2A, MEF2C, MEGF6, MET, METAP2, MIR1179, MIR2054,
MIR206, MIR297, MIR3134, MIR384, MIR3916, MIR4274, MIR543, MIR613, MIR650, MMP1, MMP10, MMP13, MMP14, MMP15, MMP2, MMP3, MMP7, MMP9, MMRN2, MRC1, MRPL19, MSR1, MTHFR, MTNR1B, MTOR,
MYC, MYCN, NAB2, NARF, NAT8, NDP, NDRG1, NFAT5, NFATC1, NFE2L3, NFKB1, NGF, NKX2-6, NOS3, NOTCH1, NOTCH2, NOTCH4, NPHS1, NPHS2, NR2F2, NR4A1, NRARP, NRG1, NRP1, NRP2,
NT5E, NVL, OR8D2, PABIR1, PAX6, PCDHB10, PCNP, PDE8B, PDGFA, PDGFB, PDGFC, PDGFD, PDGFRA, PDGFRB, PDPN, PEG3, PGAM1, PGAM4, PGF, PGK1, PGR, PHACTR1, PIGC, PIGF, PIK3CA,
PIK3R1, PIP5K1B, PLAU, PLAUR, PLEKHO2, PLSCR4, PLXNA1, PLXND1, PNPLA6, POSTN, POTEF, PPARD, PPARG, PPARGC1A, PPP1R3B, PRDM11, PRKAA2, PRKAB2, PRKAG2, PRKCA, PRKD1, PRKD2, PROK1, PROK2, PROM1,
PROX1, PROZ, PSMA7, PTCH1, PTEN, PTGER2, PTGER4, PTGES, PTGFR, PTGR3, PTGS1, PTGS2, PTHLH, PTK2, PTN, PTPRC, RABEP2, RBMS1, RCAN1, RECK, RELL1, RET, RNF150, RP11-359E19, RPL13A,
RPS6KB1, RSPO3, RUNX2, RWDD3, RXFP1, S100A4, S1PR1, SARS1, SARS2, SCT, SDC1, SELE, SEMA3A, SEMA3C, SEMA3D, SEMA3F, SEMA6A, SERPINB5, SERPINE1, SERPINF1, SH2B2, SH2D2A, SHB, SHH, SLC2A1,
SLC2A3, SLC7A9, SMAD3, SMUG1, SNORD25, SOX9, SP7, SPP1, SPRED1, SRC, SRPK1, SRSF1, STAT3, STC1, SULF1, TBX1, TBX15, TEK, TERT, TFDP2, TFPI2, TGFA, TGFB1, TGFB2, TGFB3,
TGFBR2, THADA, THBS1, THBS2, THNSL2, TIE1, TIMP1, TIMP2, TIMP3, TLR3, TLR4, TMEM100, TMEM171, TMEM18, TMEM45A, TMEM60, TMSB4X, TNC, TNF, TNFRSF11B, TNFSF11, TNMD, TNXB, TOP2A, TP53,
TRIB3, TRIM34, TRIM6-TRIM34, TSPAN8, TWIST1, TYMP, UBE2Q2, UMOD, UNC5B, UNK, VASH1, VCAM1, VEGFA, VEGFB, VEGFC, VEGFD, VGLL4, VHL, VLDLR, VLDLR-AS1, VNN3P, VWF, WDR37, WNT1, WNT4,
WNT5A, WT1, WWOX, ZBTB9, ZKSCAN7, ZNF189, ZNF32, ZNF331, ZNF385B, ZNF417, ZNF43, ZNF85, ZNRF3, ZSWIM6
